Structure: M.vlpaaa
Species: Caenorhabditis elegans
Database: Alliance of Genome Resources curated wild-type expression
Description: post-embryonic cell of pedigree M.vlpaaa
Identifier: WBbt:0007185
Parent terms: is a post-embryonic cell

Genes expressed here (2):
- scc-1 (Sister chromatid cohesion protein 1): (Nematoda Life Stage, immunohistochemistry) PMID:12808038
- sem-2 (Transcription factor sem-2): (Nematoda Life Stage, in situ reporter) PMID:21307099
